positive regulation of protein localization to mitochondrion
Bos taurus, Gene Ontology annotations

Any process that activates or increases the frequency, rate or extent of protein localization to mitochondrion.

Identifier: GO:1903749
Parent terms: is a regulation of protein localization to mitochondrion; is a positive regulation of protein localization
Regulates: positively regulates protein localization to mitochondrion
Aspect: biological process
Evidence codes: IBA biological aspect of ancestor; IEA electronic annotation; IMP mutant phenotype

Genes annotated directly (5):
- FBXW7 (F-box and WD repeat domain containing 7): involved in, IEA
- G1K1D0: involved in, IBA
- HSPA1L (heat shock 70kDa protein 1-like): involved in, IEA
- MAPK1 (mitogen-activated protein kinase 1): involved in, IMP (has input UniProtKB:P00558) PMID:26942675
- TOMM7 (translocase of outer mitochondrial membrane 7): involved in, IBA
